Disease: Familial Juvenile Parkinsonism
Species: Homo sapiens
Database: DisGeNET, curated associations
UMLS: C0752104
Class: Disease or Syndrome

Associated genes (28):
- PARP1 (poly(ADP-ribose) polymerase 1): score 0.30; CTD; 1 papers
- ALDH1A1 (aldehyde dehydrogenase 1 family member A1): score 0.30; CTD; 1 papers
- ATP1A3 (ATPase Na+/K+ transporting subunit alpha 3): score 0.30; CTD; 1 papers
- DCTN1 (dynactin subunit 1): score 0.30; CTD; 1 papers
- DDC (dopa decarboxylase): score 0.30; CTD; 1 papers
- DRD2 (dopamine receptor D2): score 0.30; CTD; 3 papers
- GBA1 (glucosylceramidase beta 1): score 0.30; CTD; 1 papers
- GDNF (glial cell derived neurotrophic factor): score 0.30; CTD; 2 papers
- GSR (glutathione-disulfide reductase): score 0.30; CTD; 1 papers
- MAPT (microtubule associated protein tau): score 0.30; CTD; 2 papers
- NGF (nerve growth factor): score 0.30; CTD; 1 papers
- PRKN (parkin RBR E3 ubiquitin protein ligase): score 0.30; CTD; 8 papers
- PDYN (prodynorphin): score 0.30; CTD; 1 papers
- PNOC (prepronociceptin): score 0.30; CTD; 1 papers
- POLG (DNA polymerase gamma, catalytic subunit): score 0.30; CTD; 1 papers
- PRKCD (protein kinase C delta): score 0.30; CTD; 1 papers
- PRL (prolactin): score 0.30; CTD; 1 papers
- SLC18A2 (solute carrier family 18 member A2): score 0.30; CTD; 1 papers
- SNCA (synuclein alpha): score 0.30; CTD; 9 papers
- TH (tyrosine hydroxylase): score 0.30; CTD; 2 papers
- PRKRA (protein activator of interferon induced protein kinase EIF2AK2): score 0.30; CTD; 1 papers
- ALDH1A2 (aldehyde dehydrogenase 1 family member A2): score 0.30; CTD; 1 papers
- PARK7 (Parkinsonism associated deglycase): score 0.30; CTD; 2 papers
- ATP13A2 (ATPase cation transporting 13A2): score 0.30; CTD; 1 papers
- HTRA2 (HtrA serine peptidase 2): score 0.30; CTD; 1 papers
- SLC30A10 (solute carrier family 30 member 10): score 0.30; CTD; 1 papers
- PINK1 (PTEN induced kinase 1): score 0.30; CTD; 6 papers
- LRRK2 (leucine rich repeat kinase 2): score 0.30; CTD; 3 papers
